Proximal tapering of metacarpals
Homo sapiens, Human Phenotype Ontology gene annotations

Some or all of the metacarpal bones (i.e., metacarpal II to V) have a pointed proximal appearance.

Identifier: HP:0006119
Synonyms: Pointed innermost long bone of hand; Pointed proximal metacarpals
Parent terms: is a Abnormal metacarpal morphology
Child terms with annotated genes: Pointed proximal second through fifth metacarpals (2)

Genes with this phenotype in their diseases (1):
- GUSB (glucuronidase beta): mucopolysaccharidosis type 7 (OMIM:253220)

Further genes annotated to more specific terms (2):
- GALNS (galactosamine (N-acetyl)-6-sulfatase)
- GLB1 (galactosidase beta 1)
